Human alphaherpesvirus 3 envelope glycoprotein C (gene: ORF14)
Homo sapiens, Enrichr library Virus-Host PPI P-HIPSTer 2020

Set type: human proteins that interact, or are predicted to interact, with a virus or viral protein
Resource: http://phipster.org/

Genes (70):
A8MT79, ARHGEF4, ARRB2, ATM, B2M, BAG3, BRCA1, CD1C, CD8A, CSNK2A1, DIAPH1, EGFR, EP300, ESPN, ESR1, EVL, EZR, FASLG, FLNA, FMNL1, FN1, GRB2, HLA-A, HLA-B, HLA-C,
HLA-DMA, HLA-DPB1, HLA-DQB2, HLA-DRB1, HLA-DRB3, HLA-DRB4, HLA-H, ITGA4, ITGB1, KIR3DS1, LILRB1, LILRB2, MEX3C, PALLD, PCLO, PFAS, PLS3, PSMD1, PSMD4, RAPH1, SFN, SMAD3, SRC, SRPK2, STAT1,
STAT3, TERF1, TERF2, TP53, TRBC2, TRDC, TRGC1, TRGC2, TRIB3, TRIM28, VARS1, VCAM1, VCPIP1, WASF1, YWHAB, YWHAE, YWHAG, YWHAH, YWHAQ, YWHAZ
